Disease: Lichen planus follicularis
Species: Homo sapiens
Database: DisGeNET, all sources
UMLS: C0023645
Class: Disease or Syndrome

Score 0.3 or more (2):
PPARG, HLA-DRA

Score below 0.1, mostly text-mined (11):
CD1A, MTOR, HLA-DRB1, HTN1, IL1B, IL17A, KRT15, PPARA, TNFSF13B, APOL2, RBM45
